lipoid proteinosis
Danio rerio, Alliance of Genome Resources disease annotations

An autosomal recessive disorder characterized by glassy degenerative thickening (hyalinosis) of SKIN; MUCOSA; and certain VISCERA. This disorder is caused by mutation in the extracellular matrix protein 1 gene (ECM1). Clinical features include hoarseness and skin eruption due to widespread deposition of HYALIN.

Identifier: DOID:14498
Synonyms: hyalinosis cutis et mucosae; lipid proteinosis; lipoidproteinosis; Lipoid Proteinosis of Urbach and Wiethe; lipoproteinosis; Urbach-Wiethe disease
Parent terms: is a lipid metabolism disorder; is a Genetic Skin Diseases; is a Hoarseness
Evidence codes: IEA electronic annotation

Associated genes (2):
- ecm1a (extracellular matrix protein 1a): implicated via orthology, IEA based on ECM1 (Hsa)
- ecm1b (extracellular matrix protein 1b): implicated via orthology, IEA based on ECM1 (Hsa)
